Organism: Homo sapiens
Source: Harmonizome dataset DepMap CRISPR Gene Dependency
Set type: cell line
Association: gene-cell line associations by sensitivity of cell line to gene knockdown
Measurement: relative cell proliferation

Genes (676):
SYT13, LYPD1, CORIN, CD82, SEC14L6, MAFB, C16orf54, POU6F2, ITGB6, FZD7, TENT5A, UBR3, CHST1, LRIT3, HECW1, ABCG5, SMIM2, PRDM11, GJB7, NCK2, SRSF12, TBX18, TMEM237, SCTR, OTUD6A,
PDGFC, TWIST1, EMP3, ALX4, NR1I2, SHISA3, PRRG4, ABRA, TCP10L, KRT32, PINK1, ZAR1, CYBRD1, ANKRD33, RBL2, IRAK1BP1, ZNF33A, TVP23A, TMEM121B, DMBX1, CRYL1, CPNE4, CEACAM16, ZNF25, HOXD8,
HEPH, ITGA6, OLFM3, GGT5, OR6Y1, GDF10, MYLK4, DBI, PRSS36, SLC11A1, CGAS, ZNF451, HEATR4, C1orf226, RWDD3, NDRG2, LARGE2, STK38L, TLX2, CLSTN2, AWAT1, POLM, PSD4, RNF17, PPDPFL,
NKIRAS2, ALDH6A1, PACSIN3, MYBPC3, OR10P1, FILIP1, HOXD9, TCN2, SLC39A13, EPHB1, B3GAT2, ING1, KRTAP27-1, DCST1, ANKRD6, PDE4C, MARCHF4, CGREF1, ACKR1, TCL1B, TP53INP2, ABCC8, SPATA18, AGO1, PLCG1,
FAM221A, IBTK, FBLN7, BTN1A1, KLHL33, RNASE10, TMCO5A, TP53I11, GAS7, FGF9, INSL3, CNTNAP5, OSM, MMP11, MCUR1, SLC47A2, AICDA, CDC14B, DBF4B, LIMCH1, FAM110B, PRRX1, CHRM5, ALDH1B1, PARP3,
SHE, POM121L2, GALNT3, CFAP95, PRRG2, TRMT2A, RPGRIP1, FRZB, FOSL2, DHRS9, FAM131B, HPSE2, MIEF2, LURAP1, LAMC2, LRRC3, NTMT2, S100A3, BIN1, EDN2, DGKZ, NIF3L1, SALL2, SLC10A4, PADI4,
AGBL5, KNCN, CALML5, HOXC12, ZNF100, HECW2, RUNX2, PHKA1, PTPRU, TST, IL36R, TRIM15, KRT25, OR6C4, PRR19, RCVRN, PALM3, TMEM177, TMEM39B, PLA2G3, RXRG, SPATA13, ZPBP, LRRC75A, HEY2,
CIMIP6, IQCF2, FGD3, GPATCH2L, KIRREL3, CNTFR, CEBPD, STAT2, ENTREP1, RTN4RL2, ZFP69B, PYDC1, SYDE2, OSBPL7, MUSK, TMEFF1, IGFBP3, ADAMTS5, IQCN, TINAGL1, C1orf94, RWDD2A, DBNL, EFEMP2, C2orf66,
ACTL7A, CUL4A, SMUG1, DNAH7, ABHD6, CCDC34, CTSH, HUS1B, RNF220, TRIM23, MAPK8IP1, KCNN1, CLVS1, DLGAP3, MPV17, SLC35G6, NKX2-2, CCR10, MAP1S, C11orf16, RXFP4, ASXL3, GALNT12, TNFRSF13B, NPFFR1,
FGD4, HOXA9, RASL11B, OSBPL3, EFS, SOAT2, SLC5A6, PTAFR, ZNF18, IFIH1, C2CD4D, SH2D1B, KIAA1671, RAB19, ADGRA2, SLC2A8, TCIRG1, OR4E2, AOC3, ZDHHC15, COBLL1, TRIM72, POU6F1, INSYN1, KRT4,
DPPA5, GOLGB1, GPR25, GAN, GPR148, KHDC1L, FASLG, TRABD2B, HCN3, ISLR, EEPD1, RSPO1, SLC5A1, CSF3R, F2, BCL2L14, C1QTNF4, CAVIN2, MEX3A, PJVK, GFAP, WDR45, RAG1, SMARCAL1, CATSPER1,
HOXB5, SERTAD1, EDAR, RAC2, HOMER3, CMSS1, KIFC3, HOXA5, FCRLA, CIITA, EPHB6, IER3, ATG13, SHISAL2B, IFI44L, PRF1, TMEM229B, PODNL1, MAST4, NLRC5, PEX11B, AMBP, TSPAN1, SYNPO2, GNA14,
CNTD1, ACTBL2, ATPAF1, PLEKHB2, SLC25A39, B3GNT3, BHLHE22, PCED1B, CALCOCO1, ARHGAP9, MGAT3, TIE1, RCSD1, TPPP3, DNAJB8, ROR1, SP5, RUSC1, CCL1, PCDH8, NOS1AP, NEK4, CELF6, ACSF2, MFSD2A,
SNX12, ANKRD18A, MGAT5, PHC1, C10orf53, NXPH3, CLDN19, TDP1, TAL2, ASNSD1, LIFR, RGS3, IRX4, TMEM247, MLIP, MARCO, FAM107A, LINGO1, TXLNB, FAM186B, NTSR1, WNT9B, ZNF408, LPO, ZFHX4,
ZDHHC8, METTL22, ACCSL, GRID2, C6orf141, ITIH4, ACSM6, TGM2, FADS3, SRD5A3, KIAA0513, ZNG1A, ARL6IP5, CX3CL1, MYLK, RTKN, TOP3B, MYH2, MED15, F2RL3, CLEC17A, SYT1, SLC15A2, CRISP3, CCDC30,
PEF1, SLC22A6, VASH1, SYT7, LYPLA1, UBE2Q2, STAT6, PLA2G2F, MAP3K20, EMID1, STOX2, CPQ, VPS37D, SHISA9, BBLN, HYI, PRR23C, NKX6-3, COL9A1, SLC12A3, DOK4, UROC1, PLOD3, BARX1, ATXN7L2,
SOWAHC, LHX6, SRRM5, SLC6A2, ZNF155, TUBB2B, PCGF2, DAOA, STYXL2, HOXD13, PDZK1IP1, MIB1, KCNG4, DCAF10, CYB561, ALDH3A1, FAM219A, MLX, ADGRG3, WNK4, KRT79, BGLAP, NPC1L1, UCK1, SYCE2,
ADAP2, GOT1L1, SPATC1L, AEBP1, C2orf69, ZAP70, ZNF281, TSHZ3, EPSTI1, H3C6, VSIG4, SPIN4, PRL, CHRM4, PROM2, IL37, SLC9B2, SPIDR, TMEM63C, COX7A2L, RBM12B, KCNJ15, C15orf62, KRT80, HPCAL4,
IQCK, TMEM108, GPR6, EFNB1, DPPA2, P3H4, KRT23, ST6GAL2, ARMC10, RAB11FIP5, RTL1, ASB14, LRFN1, RMDN1, SLC47A1, PYM1, TDRD10, LRRC25, OR5A1, DLX3, ALOX5, CSTL1, BFSP2, ALDH4A1, VPREB3,
TRAK2, NLGN3, SP9, PLB1, ADAM11, PDGFRA, CDYL2, DCDC2B, BEAN1, SIGMAR1, APOL6, SNX14, TRIM68, PLA2R1, EGLN2, CBX1, ACTL10, KRT82, TEKTL1, CACHD1, FMO4, TMCC1, PHF24, LHX1, SPAG8,
GCNA, TSPAN7, TAOK2, MANSC1, ISYNA1, PHKG2, HACD2, CDK5RAP3, INPP1, SCAMP5, ABHD12, ST3GAL1, ZSCAN32, CCDC43, MICU1, DNAH1, PLA2G4D, HTR7, CBFB, NPFF, CCDC80, SLC24A3, MPP3, TRNP1, DMRTA2,
HMX1, AQP1, TAS1R2, FANCG, OR4K17, NR4A3, SCRN2, CAPRIN2, PCNX3, METTL24, OR4C12, OR52M1, AKR1A1, CAPNS2, RRP36, MT1X, EPCAM, STX7, NOS2, NAB2, KLF15, DCAF6, RHO, NIPAL1, GUCY1B1,
ARL4D, TBX22, TM6SF2, IFI27L2, EIF4E3, NFE2L3, TENT5B, PKN3, PKLR, PENK, RAB6B, ACADVL, TMEM160, ASS1, SEMA3G, FKRP, CENPV, KCNC4, PLEKHM1, RAMP2, FBXO3, C9orf50, RPUSD2, SLC38A8, FKBP1A,
TOGARAM2, GPR15, KCNB2, RAVER2, RNF19B, CFAP91, BTD, PIK3C2B, TESK1, RIPOR2, CSRNP3, MIER3, ADGRF3, SULT1C2, RTL10, FLG2, PHF21A, HCRTR2, ACSS1, IGFN1, AQP2, G6PC1, DTX4, BAG1, CACNB1,
SLC51B, ARHGEF40, TRIM77, ELF3, NECTIN4, NLRP13, PCDHGB6, TAS2R5, PKP1, NFKBIE, MACC1, LIN7C, IL17D, POU4F2, TBC1D10A, ANKRD62, HAPLN1, GUCY2C, MYO5B, ATP5MC1, MUC7, ARVCF, SEPTIN10, UNC119B, ECI1,
DNMT3A, ARL5C, DCST2, KRTAP26-1, GSDMB, GLI2, IRX3, RASGRF2, WHRN, TLN2, TMOD4, CELSR3, CSTPP1, SMIM13, CPAMD8, SRL, DTD1, RHOH, DAB2IP, KANK2, NTRK2, C19orf67, GAB4, ZNF691, C5AR1,
DERL3, MYEOV, NISCH, FEZF2, COL15A1, BTBD18, RFXANK, HAPLN2, PDGFRB, POC1A, NUP42, TSSK3, GFOD1, TRIM26, SMIM7, TNNI1, P2RY6, POM121L12, FUT1, OTX1, CACNA1I, SUSD2, LRRC71, TAS2R50, LRRC74A,
KRT5

Set: NP5
Glioblastoma cell line (Cancer Dependency Map)
Link: https://depmap.org/portal/cell_line/ACH-001610
